Organism: Homo sapiens
Source: Harmonizome dataset GO Biological Process Annotations 2015
Set type: biological process

Genes (144):
TGFBR1, SOX9, JUN, TGFB1, TACR1, FGF1, PDCD6, AKT1, PPP1R16B, GLUL, RPTOR, FGF10, BNC1, IL6, HTRA1, HPN, ECM1, CAV2, BMPR2, CYP7B1, NRARP, PRKD1, VASH2, ITGB3, STXBP4,
LAMB1, FGF7, KDR, FGF2, PGF, PAX2, FOXP2, OSR1, GAS1, TWIST1, CCL11, B4GALT1, VEGFA, TGFA, THBS4, MMP12, F3, ERBB2, BMPR1A, HRH3, FLT4, WNT7A, CDH3, CCL26, GRN,
TCF7L2, ACVRL1, MTOR, MYDGF, AGGF1, BMP5, PDGFB, CCL5, NODAL, CXCL12, MED1, HYAL1, CYBA, DLX5, BMP6, WNT5A, IHH, VIP, PDCL3, WNT2, C5AR1, FGF9, CCL2, NOG, SEMA5A,
EPGN, EGR3, HRAS, SHH, TP63, ZNF580, EGFR, FOXE3, CCR3, IQGAP3, RREB1, REG3G, SMO, MYC, RICTOR, MAP2K5, LAMC1, NME1, SOX11, OSR2, ANG, JAML, FZD7, PRKD2, SFRP1,
BAD, GDF2, NOD2, NRP2, XBP1, TBX18, ARNT, NRP1, FGFR2, CTNNB1, ZNF703, PROX1, EYA1, NOTCH1, REG3A, BMP2, LRG1, SRSF6, DLX6, CCND1, WDR48, FGFR3, IGF1, SCG2, CDH13,
TNFAIP3, C5AR2, SCN5A, EGFL7, BMP4, NF1, ARG1, TEK, HIF1A, LACRT, TBX1, CCL24, PLXNB3, PRKCA, HTR2B, NR4A1, HMGB2, VEGFC, TWIST2

Set: positive regulation of epithelial cell proliferation
Any process that activates or increases the rate or extent of epithelial cell proliferation. (Gene Ontology, GO_0050679)
Link: http://amigo.geneontology.org/amigo/term/GO:0050679
